# Dihydropyrimidinase Deficiency

Organism: Mus musculus
Source: SMPDB, Enrichment Map gene sets
Note: members projected from human orthologs

Genes (23):
Dctd, Tyms, Cant1, Itpa, Ctps1, Ak3, Cda, Cad, Dhodh, Tk1, Dpyd, Rrm2b, Nt5c2, Gda, Upp2, Rrm2, Cmpk2, Upb1, Dut, Tymp, Dpys, Nme6, Uckl1

Identifier: SMP0000178
